Pathway: Adaptive Immune System
Species: Rattus norvegicus
Database: Reactome, Enrichment Map gene sets
Identifier: 10185015
Note: members projected from human orthologs

Genes (760):
AABR07034730.2, AABR07044308.1, AABR07060971.1, AABR07061001.1, AABR07065782.1, AABR07065808.1, AABR07065812.2, AABR07065813.1, Actr10, Actr1a, Actr1b, Adrm1, Akt1, Akt2, Akt3, Anapc1, Anapc10, Anapc13, Anapc2, Anapc4, Anapc5, Anapc7, Ap1b1, Ap1g1, Ap1m1,
Ap1m2, Ap1s1, Ap1s2, Ap1s3, Ap2a1, Ap2a2, Ap2b1, Ap2m1, Ap2s1, Arel1, Arf1, Arih2, Asb1, Asb11, Asb12, Asb13, Asb14, Asb15, Asb16, Asb17, Asb18, Asb4, Asb5, Asb6, Asb7,
Asb8, Asb9, Atg7, B2m, Bcl10, Blmh, Blnk, Btbd1, Btbd6, Btk, Btla, Btn1a1, Btn2a2, Btnl2, Btnl9, Btrc, C3, Calm3, Calr, Canx, Capza1, Capza2, Capza3, Capzb, Card11,
Cblb, Cbll1, Ccnf, Cd101, Cd160, Cd19, Cd1d1, Cd200, Cd200r1l, Cd207, Cd209a, Cd22, Cd226, Cd247, Cd274, Cd28, Cd300a, Cd300c2, Cd300c2l1, Cd300e, Cd300lb, Cd300lg, Cd33, Cd34, Cd36,
Cd3d, Cd3e, Cd3g, Cd4, Cd40, Cd40lg, Cd74, Cd79a, Cd79b, Cd80, Cd81, Cd86, Cd8a, Cd8b, Cd96, Cdc16, Cdc20, Cdc23, Cdc26, Cdc27, Cdc34, Cdc42, Cenpe, Chuk, Clec4g,
Clta, Cltc, Crtam, Csk, Ctla4, Cts7l2, Ctsa, Ctsb, Ctsc, Ctsd, Ctse, Ctsf, Ctsh, Ctsk, Ctsl, Ctso, Ctss, Cul1, Cul2, Cul3, Cul5, Cul7, Cxadr, Cyba, Cybb,
Dapp1, Dcaf1, Dctn1, Dctn2, Dctn3l1, Dctn4, Dctn5, Dctn6, Det1, Dnm1, Dnm2, Dnm3, Dtx3l, Dync1h1, Dync1i1, Dync1i2, Dync1li1, Dync1li2, Dynll1, Dynll2, Dzip3, Elob, Eloc, ENSRNOG00000062324, ENSRNOG00000062682,
ENSRNOG00000062762, ENSRNOG00000062853, ENSRNOG00000062915, ENSRNOG00000062976, ENSRNOG00000063148, ENSRNOG00000063329, ENSRNOG00000063340, ENSRNOG00000063341, ENSRNOG00000063422, ENSRNOG00000063550, ENSRNOG00000063572, ENSRNOG00000063707, ENSRNOG00000063791, ENSRNOG00000064041, ENSRNOG00000064061, ENSRNOG00000064085, ENSRNOG00000064245, ENSRNOG00000064481, ENSRNOG00000064582, ENSRNOG00000064836, ENSRNOG00000065160, ENSRNOG00000065181, ENSRNOG00000065237, ENSRNOG00000065406, ENSRNOG00000065564,
ENSRNOG00000065629, ENSRNOG00000065670, ENSRNOG00000065675, ENSRNOG00000065690, ENSRNOG00000065855, ENSRNOG00000065908, ENSRNOG00000065955, ENSRNOG00000066010, ENSRNOG00000066072, ENSRNOG00000066203, ENSRNOG00000066380, ENSRNOG00000066406, ENSRNOG00000066431, ENSRNOG00000066785, ENSRNOG00000066812, ENSRNOG00000066814, ENSRNOG00000066904, ENSRNOG00000066922, ENSRNOG00000066926, ENSRNOG00000066971, ENSRNOG00000067010, ENSRNOG00000067025, ENSRNOG00000067233, ENSRNOG00000067273, ENSRNOG00000067516,
ENSRNOG00000067603, ENSRNOG00000067643, ENSRNOG00000067679, ENSRNOG00000067883, ENSRNOG00000068055, ENSRNOG00000068059, ENSRNOG00000068074, ENSRNOG00000068381, ENSRNOG00000068499, ENSRNOG00000068847, ENSRNOG00000069193, ENSRNOG00000069427, ENSRNOG00000069491, ENSRNOG00000069766, ENSRNOG00000069828, ENSRNOG00000069901, ENSRNOG00000069940, ENSRNOG00000070091, ENSRNOG00000070192, ENSRNOG00000070244, ENSRNOG00000070247, ENSRNOG00000070481, ENSRNOG00000070810, ENSRNOG00000070812, ENSRNOG00000070816,
ENSRNOG00000070832, ENSRNOG00000070909, ENSRNOG00000070933, ENSRNOG00000071049, ENSRNOG00000071091, Erap1, Fbxl15, Fbxl16, Fbxl18, Fbxl19, Fbxl21, Fbxl3, Fbxl4, Fbxl5, Fbxl7, Fbxo10, Fbxo11, Fbxo15, Fbxo17, Fbxo2, Fbxo21, Fbxo22, Fbxo27, Fbxo30, Fbxo31,
Fbxo32, Fbxo4, Fbxo40, Fbxo41, Fbxo44, Fbxo6, Fbxo7, Fbxo9, Fbxw10, Fbxw11, Fbxw17, Fbxw2, Fbxw4, Fbxw5, Fbxw7, Fbxw8, Fbxw9, Fcgr1a, Fcgr2a, Fcgr2b, Fcgr3a, Fkbp1a, Fyb1, Fyn, Fzr1,
Gan, Glmn, Grap2, Grb2, H2-m10.6l, Hace1, Hcst, Hectd1, Hectd2, Hectd3, Hecw2, Herc1, Herc2, Herc3, Herc4, Herc6, Hras, Hspa5, Icam1, Icam2, Icam4, Icam5, Icos, Icoslg, Ifi30,
Ifitm1, Ifitm2, Ifitm2-ps2, Ifitm3, Ifitm3-ps1, Ifitm3-ps2, Ifitm6, Ighl4, Igkv2-112l1, Igkv8-30l1, Igkvl-ps6, Igkvl10, Igkvl12, Igkvl13, Iglc1, Igll1, Ikbkb, Ikbkg, Inpp5d, Itch, Itga4, Itgal, Itgav, Itgb1, Itgb2,
Itgb5, Itgb7, Itk, Itpr1, Itpr2, Itpr3, Jaml, Kbtbd7, Kbtbd8, Kctd6, Kctd7, Keap1, Kif11, Kif12, Kif13b, Kif15, Kif16b, Kif18a, Kif18b, Kif19, Kif1a, Kif1b, Kif1c, Kif20a, Kif20b,
Kif21a, Kif21b, Kif22, Kif23, Kif26a, Kif26b, Kif27, Kif28, Kif2a, Kif2b, Kif2c, Kif3a, Kif3b, Kif3c, Kif4a, Kif4b, Kif5a, Kif5b, Kif6, Kif9, Kifap3, Kifc1, Kifc2, Kir3dl1, Klc1,
Klc2, Klc3, Klc4, Klhl11, Klhl13, Klhl2, Klhl20, Klhl21, Klhl22, Klhl25, Klhl3, Klhl41, Klhl5, Klrk1, Kras, Lag3, Lair1, Lat, Lck, Lcp2, Lgmn, Lmo7, Lnpep, Lnx1, LOC100910497,
LOC120093164, Lonrf1, Lrr1, Lrrc41, Lrsam1, Ltn1, Lyn, Madcam1, Malt1, Map3k14, Map3k7, Map3k8, Mapkap1, Mex3c, Mgrn1, Mib2, Mkrn1, Mlst8, Mrc1, Mrc2, Mtor, Mylip, Ncf1, Ncf2, Ncf4,
Nck1, Nectin2, Nedd4, Nedd4l, Nfatc1, Nfatc2, Nfatc3, Nfkbia, Nfkbib, Nfkbie, Npepps, Nras, Osbpl1a, Oscar, Pag1, Pak1, Pak2, Pak3, Pdcd1, Pdcd1lg2, Pdia3, Pdpk1, Pianp, Pik3ap1, Pik3ca,
Pik3cb, Pik3cd, Pik3cg, Pik3r1, Pik3r2, Pik3r3, Pik3r5, Pik3r6, Pja1, Pja2, Plcg1, Plcg2, Ppl, Ppp2ca, Ppp2cb, Ppp2r1a, Ppp2r1b, Ppp2r5a, Ppp2r5b, Ppp2r5c, Ppp2r5d, Ppp2r5e, Ppp3ca, Ppp3cb, Ppp3r1,
Prkaca, Prkacb, Prkcb, Prkcq, Prkg1, Prkn, Prr5, Psma1, Psma2, Psma3, Psma4, Psma5, Psma6, Psma7, Psmb1, Psmb10, Psmb2, Psmb3, Psmb4, Psmb5, Psmb6, Psmb6l1, Psmb7, Psmb8, Psmb9,
Psmc1, Psmc2, Psmc3, Psmc4, Psmc5, Psmc6, Psmd1, Psmd11, Psmd12, Psmd13, Psmd14, Psmd2, Psmd3, Psmd6, Psmd7, Psmd8, Psme1, Psme2, Pten, Ptpn11, Ptpn22, Ptpn6, Ptprc, Ptprj, Pvr,
Rab7a, Rac1, Racgap1, Raf1, Rap1a, Rap1b, Rap1gap, Rap1gap2, Rapgef3, Rapgef4, Rasgrp1, Rasgrp2, Rasgrp3, Rbbp6, Rbck1, Rbx1, Rchy1, Rela, Rictor, Rilp, Ripk2, Rnf111, Rnf114, Rnf115, Rnf123,
Rnf126, Rnf130, Rnf138, Rnf14, Rnf144b, Rnf182, Rnf19a, Rnf19b, Rnf213, Rnf217, Rnf220, Rnf25, Rnf34, Rnf4, Rnf41, Rnf6, Rnf7, Rps27a, RT1-A-ps, RT1-Ba, RT1-Bb, RT1-CE1, RT1-CE10, RT1-CE14, RT1-CE16,
RT1-CE2, RT1-Da, RT1-Db1, RT1-Db2, RT1-DMa, RT1-DMb, RT1-DOa, RT1-DOb, Rt1-ec3, RT1-Ha, RT1-Hb-ps1, RT1-M1-2, RT1-M1-4, RT1-M1-5, RT1-M10-ps1, RT1-M10-ps5, RT1-M2, RT1-M3-1, RT1-M5, RT1-N3, RT1-O1l1, RT1-S3, Sar1b, Sec13, Sec22b,
Sec23a, Sec24a, Sec24b, Sec24c, Sec24d, Sec31a, Sell, Sh3gl2, Sh3kbp1, Sh3rf1, Siah1, Siah2, Siglec1, Siglece, Siglecf, Siglecg, Siglech, Sipa1, Skp1, Skp2, Slamf6, Slamf7, Smurf1, Smurf2, Snap23,
Socs1, Socs3, Sos1, Spsb1, Spsb2, Spsb4, Sptbn2, Src, Stim1, Stub1, Stx4, Syk, Tab2, Tap1, Tap2, Tapbp, Them4, Thop1, Tnfrsf14, Tpp2, Traf6, Traf7, Traip, Trat1, Trav19,
Trbv16, Trem1, Trem2, Treml2, Treml4, Trib3, Trim11, Trim21, Trim32, Trim36, Trim37, Trim39, Trim41, Trim50, Trim63, Trim69, Trim71, Trim9, Trip12, Trpc1, Tyrobp, Uba1, Uba3, Uba5, Uba6,
Uba7, Ubac1, Ubb, Ubbl1, Ubc, Ube2a, Ube2b, Ube2c, Ube2d1, Ube2d2, Ube2d3, Ube2e1, Ube2e2, Ube2e3, Ube2f, Ube2g1, Ube2g2, Ube2h, Ube2j1, Ube2j2, Ube2k, Ube2l3, Ube2l6, Ube2m, Ube2o,
Ube2q1, Ube2q2, Ube2r2, Ube2s, Ube2u, Ube2v1l1, Ube2v2, Ube2w, Ube2z, Ube3a, Ube3b, Ube3c, Ube3d, Ube4a, Ubox5, Ubr1, Ubr2, Ubr4, Ufl1, Unkl, Vamp3, Vamp8, Vav1, Vcam1, Vhl,
Wsb1, Wwp1, Xdh, Yes1, Ywhab, Ywhaz, Zap70, Zbtb16, Znrf1, Znrf2
